Organism: Candida tropicalis MYA-3404
Source: Gene Ontology annotations
Aspect: molecular function
Evidence codes: IEA electronic annotation

Genes annotated directly (3):
- CAC2 (Cac2p): enables, IEA
- CTRG_00256 (uncharacterized protein): enables, IEA
- HIR1 (Hir1p): enables, IEA

GO term: histone chaperone activity
Binding to and carrying a histone or a histone complex to unload or deposit it as a nucleosome. The histone can be newly synthesized or result from nucleosome disassembly (either spontaneously, or by a histone chaperone).
Identifier: GO:0140713
Synonyms: histone carrier activity
Parent terms: is a protein carrier activity
